CRY1 (Homo sapiens): relations recorded in curated interaction databases

CRY1 interacts with AATF (IntAct) [PMID 23133559]; ABHD16A (IntAct) [PMID 23133559]; ACE2 (BioGRID) [PMID 37499664]; ACLY (BioGRID) [PMID 25756610]; ADAM9 (IntAct) [PMID 23133559]; ALDH9A1 (BioGRID) [PMID 25756610]; AP2M1 (IntAct/BioGRID) [PMID 26186194, 28514442, 33961781]; ARID5A (IntAct) [PMID 23133559]; ARIH1 (BioGRID) [PMID 27565346]; ASCC2 (IntAct) [PMID 23133559]; ATP5F1A (BioGRID) [PMID 25756610]; BAG6 (IntAct/BioGRID) [PMID 26496610]; BAIAP2 (IntAct/BioGRID) [PMID 26496610]; BCLAF1 (IntAct) [PMID 23133559]; BCOR (IntAct) [PMID 23133559]; BHLHE41 (BioGRID) [PMID 23555304]; BMAL1 (IntAct/BioGRID/HPRD) [PMID 10531061, 23555304, 25756610, 28388406]; BMAL2 (BioGRID) [PMID 33961781]; BTRC (BioGRID) [PMID 17463251]; C1QBP (IntAct/BioGRID) [PMID 23133559, 25756610]; CAPZA2 (IntAct) [PMID 23133559]; CBLB (IntAct/BioGRID/HPRD) [PMID 16189514]; CCDC171 (IntAct) [PMID 23133559]; CCT4 (BioGRID) [PMID 25756610]; CCT6A (BioGRID) [PMID 25756610].
CRY1 interacts with CCT8 (BioGRID) [PMID 25756610]; CETN2 (IntAct) [PMID 23133559]; CFAP92 (IntAct) [PMID 23133559]; CLOCK (IntAct/BioGRID) [PMID 23555304, 28388406, 32538895]; CREB1 (BioGRID) [PMID 33961781]; CRY2 (IntAct/DIP/BioGRID) [PMID 16790549, 23133559, 25756610, 28514442, 33961781]; CSNK1D (IntAct/BioGRID) [PMID 28514442, 32707033, 33961781]; CSNK1E (IntAct/DIP/BioGRID/HPRD) [PMID 11875063, 16790549, 23455922, 23555304, 26496610, 28514442 and 2 more]; CSNK2A1 (BioGRID) [PMID 26562092]; CSNK2B (BioGRID) [PMID 23555304, 26562092]; CUL1 (IntAct/BioGRID) [PMID 17463251, 25756610, 28514442, 33961781, 34237211]; CUL4A (IntAct/BioGRID) [PMID 26431207, 32235678]; DARS1 (BioGRID) [PMID 25756610]; DDB1 (IntAct) [PMID 26431207]; DDX17 (IntAct) [PMID 23133559]; DDX3X (IntAct) [PMID 23133559]; DDX5 (IntAct) [PMID 23133559]; DELEC1 (BioGRID) [PMID 23555304]; DET1 (BioGRID) [PMID 31155351]; DHX9 (IntAct) [PMID 23133559]; DNAJA1 (IntAct/BioGRID) [PMID 23133559, 25756610]; DNAJC7 (IntAct) [PMID 23133559]; EEF1A1 (BioGRID) [PMID 25756610]; EEF1B2 (IntAct) [PMID 23133559]; EEF2 (BioGRID) [PMID 25756610].
CRY1 interacts with EFTUD2 (BioGRID) [PMID 25756610]; EIF4A1 (BioGRID) [PMID 25756610]; EIF4A2 (BioGRID) [PMID 25756610]; EIF4B (IntAct) [PMID 23133559]; EPRS1 (BioGRID) [PMID 25756610]; FASN (BioGRID) [PMID 25756610]; FBXL21P (BioGRID) [PMID 24085301]; FBXL3 (IntAct/BioGRID) [PMID 17463251, 24085301, 25756610, 26186194, 27565346, 28514442 and 1 more]; FLNA (BioGRID) [PMID 25756610]; FOXO1 (BioGRID) [PMID 27412556, 28790135]; GAPDH (IntAct) [PMID 23133559]; GARS1 (BioGRID) [PMID 25756610]; GMPS (BioGRID) [PMID 25756610]; GRN (BioGRID) [PMID 21988832]; H2AC11 (IntAct) [PMID 23133559]; H2AC13 (IntAct) [PMID 23133559]; H2AC15 (IntAct) [PMID 23133559]; H2AC16 (IntAct) [PMID 23133559]; H2AC17 (IntAct) [PMID 23133559]; H2BC1 (IntAct) [PMID 23133559]; H2BC12 (IntAct) [PMID 23133559]; H2BC21 (IntAct) [PMID 23133559]; H4C1 (IntAct) [PMID 23133559]; H4C11 (IntAct) [PMID 23133559]; H4C12 (IntAct) [PMID 23133559].
CRY1 interacts with H4C13 (IntAct) [PMID 23133559]; H4C14 (IntAct) [PMID 23133559]; H4C15 (IntAct) [PMID 23133559]; H4C16 (IntAct) [PMID 23133559]; H4C2 (IntAct) [PMID 23133559]; H4C3 (IntAct) [PMID 23133559]; H4C4 (IntAct) [PMID 23133559]; H4C5 (IntAct) [PMID 23133559]; H4C6 (IntAct) [PMID 23133559]; H4C8 (IntAct) [PMID 23133559]; H4C9 (IntAct) [PMID 23133559]; HELZ2 (IntAct) [PMID 23133559]; HNF4A (BIND/IntAct) [PMID 14988562, 30530698]; HNRNPA1L2 (BioGRID) [PMID 33961781]; HNRNPA3 (IntAct/BioGRID) [PMID 23133559, 25756610]; HNRNPF (BioGRID) [PMID 25756610]; HNRNPH1 (BioGRID) [PMID 25756610]; HNRNPH2 (BioGRID) [PMID 25756610]; HNRNPK (BioGRID) [PMID 25756610]; HNRNPL (BioGRID) [PMID 25756610]; HNRNPU (IntAct/BioGRID) [PMID 23133559, 25756610]; HSPA1A (BioGRID) [PMID 25756610]; HSPA1B (BioGRID) [PMID 25756610]; HSPA1L (IntAct) [PMID 23133559]; HSPA5 (IntAct/BioGRID) [PMID 23133559, 25756610].
CRY1 interacts with HSPA7 (BioGRID) [PMID 25756610]; HSPA9 (IntAct) [PMID 23133559]; HSPD1 (IntAct) [PMID 23133559]; HUWE1 (BioGRID) [PMID 25756610]; IARS1 (BioGRID) [PMID 25756610]; IFIT1B (IntAct) [PMID 23133559]; IGKV2D-30 (IntAct) [PMID 23133559]; ILF2 (IntAct) [PMID 23133559]; ILF3 (IntAct/BioGRID) [PMID 23133559, 25756610]; IMMT (BioGRID) [PMID 25756610]; IMPDH2 (BioGRID) [PMID 25756610]; IRS4 (IntAct) [PMID 23133559]; JAK3 (IntAct/BioGRID) [PMID 26496610]; KHDRBS1 (BioGRID) [PMID 25756610]; KIF20B (IntAct/BioGRID) [PMID 26496610]; KPNA2 (IntAct) [PMID 23133559]; KPNB1 (IntAct/BioGRID) [PMID 23133559, 25756610]; KRT10 (BioGRID) [PMID 25756610]; KRT2 (BioGRID) [PMID 25756610]; KRTAP4-12 (IntAct/BioGRID/HPRD) [PMID 16189514]; LMNB1 (IntAct) [PMID 23133559]; LRPPRC (BioGRID) [PMID 25756610]; LTBP4 (BioGRID) [PMID 21988832]; LUC7L2 (IntAct) [PMID 23133559]; MARS1 (BioGRID) [PMID 25756610].
CRY1 interacts with MATR3 (BioGRID) [PMID 25756610]; MCM3 (BioGRID) [PMID 25756610]; MCM4 (BioGRID) [PMID 25756610]; MCM7 (BioGRID) [PMID 25756610]; MDFI (IntAct/BioGRID/HPRD) [PMID 16189514]; MLXIPL (BioGRID) [PMID 32246987]; MTHFD1 (BioGRID) [PMID 25756610]; MYBBP1A (IntAct) [PMID 23133559]; MYCBP2 (BioGRID) [PMID 25756610]; NASP (BioGRID) [PMID 25756610]; NCL (IntAct) [PMID 23133559]; NDUFS3 (BioGRID) [PMID 25756610]; NEDD1 (IntAct/BioGRID) [PMID 26496610]; NLRP11 (IntAct) [PMID 23133559]; NOP2 (IntAct) [PMID 23133559]; NPAS2 (BioGRID) [PMID 23555304]; NPM1 (IntAct/BioGRID) [PMID 23133559, 25756610]; NR1D2 (BioGRID) [PMID 23555304]; PABPC1 (BioGRID) [PMID 25756610]; PABPC3 (BioGRID) [PMID 25756610]; PABPC4 (BioGRID) [PMID 25756610]; PAICS (BioGRID) [PMID 25756610]; PCBP1 (BioGRID) [PMID 25756610]; PDE6H (IntAct) [PMID 23133559]; PER1 (IntAct/BioGRID/HPRD) [PMID 10531061, 12782655, 23555304, 25756610, 26186194, 28514442 and 1 more].
CRY1 interacts with PER2 (IntAct/BioGRID/HPRD) [PMID 10531061, 11533252, 20360068, 23555304, 25103245, 25756610 and 4 more]; PER3 (HPRD) [PMID 10428031]; PHB2 (IntAct) [PMID 23133559]; PKM (BioGRID) [PMID 25756610]; PLSCR1 (IntAct/BioGRID/HPRD) [PMID 16189514, 21988832]; PNN (IntAct) [PMID 23133559]; POLR1C (IntAct) [PMID 23133559]; PPAT (BioGRID) [PMID 25756610]; PPP1CA (IntAct) [PMID 23133559]; PPP2CB (BioGRID) [PMID 25756610]; PPP2R1A (BioGRID) [PMID 25756610]; PPP2R1B (BioGRID) [PMID 23555304, 25756610]; PPP2R5D (BioGRID) [PMID 23555304]; PPP2R5E (BioGRID) [PMID 23555304]; PPP5C (IntAct/DIP) [PMID 16790549]; PRDX1 (BioGRID) [PMID 25756610]; PRDX4 (BioGRID) [PMID 25756610]; PRKCQ (IntAct) [PMID 23133559]; PRKDC (BioGRID) [PMID 25756610]; PRMT5 (IntAct/BioGRID) [PMID 23133559, 25756610]; PRPH (IntAct) [PMID 23133559]; PSMC1 (BioGRID) [PMID 25756610]; PSMC4 (BioGRID) [PMID 25756610]; PSMC5 (BioGRID) [PMID 25756610]; PSMC6 (BioGRID) [PMID 25756610].
CRY1 interacts with PSMD11 (BioGRID) [PMID 25756610]; PSMD3 (BioGRID) [PMID 25756610]; PTBP1 (IntAct/BioGRID) [PMID 23133559, 25756610]; QPRT (IntAct/BioGRID) [PMID 26186194, 28514442, 33961781]; RAB43 (BioGRID) [PMID 33961781]; RAB44 (IntAct) [PMID 23133559]; RARA (BioGRID) [PMID 25756610]; RARS1 (BioGRID) [PMID 25756610]; RCN2 (IntAct) [PMID 23133559]; RETNLB (BioGRID) [PMID 33961781]; RGS20 (IntAct/BioGRID) [PMID 28514442, 33961781]; RPL10 (BioGRID) [PMID 25756610]; RPL18 (IntAct) [PMID 23133559]; RPL19 (IntAct) [PMID 23133559]; RPL23A (IntAct) [PMID 23133559]; RPL4 (IntAct) [PMID 23133559]; RPL7 (IntAct) [PMID 23133559]; RPL7A (IntAct) [PMID 23133559]; RPS14 (IntAct/BioGRID) [PMID 23133559, 25756610]; RPS18 (IntAct) [PMID 23133559]; RPS2 (IntAct) [PMID 23133559]; RPS27A (BioGRID) [PMID 25756610]; RPS3 (IntAct/BioGRID) [PMID 23133559, 25756610]; RPS5 (IntAct) [PMID 23133559]; RPS7 (IntAct) [PMID 23133559].
CRY1 interacts with RPSA (IntAct) [PMID 23133559]; RUVBL1 (BioGRID) [PMID 25756610]; RUVBL2 (BioGRID) [PMID 25756610]; SCYL2 (BioGRID) [PMID 25756610]; SDHA (BioGRID) [PMID 25756610]; SFPQ (IntAct/BioGRID) [PMID 23133559, 25756610]; SHROOM3 (IntAct) [PMID 23133559]; SKP1 (IntAct/BioGRID) [PMID 17463251, 25756610, 33961781]; SKP2 (BioGRID) [PMID 34237211]; SLC12A8 (IntAct) [PMID 23133559]; SLC25A5 (IntAct/BioGRID) [PMID 23133559, 25756610]; SMAD9 (IntAct) [PMID 23133559]; SNRNP200 (IntAct) [PMID 23133559]; SNRPD3 (BioGRID) [PMID 21988832]; SPTAN1 (IntAct) [PMID 23133559]; SYNCRIP (IntAct/BioGRID) [PMID 26496610]; TARDBP (IntAct) [PMID 23133559]; TCP1 (BioGRID) [PMID 25756610]; TEKT4 (IntAct/BioGRID) [PMID 26186194, 28514442, 33961781]; TGS1 (IntAct/BioGRID) [PMID 26496610]; TIMELESS (HPRD) [PMID 10428031]; TRAF2 (IntAct/BioGRID/HPRD) [PMID 16189514]; TRIM28 (BioGRID) [PMID 25756610]; TTN (IntAct) [PMID 23133559]; TUBB (BioGRID) [PMID 25756610].
CRY1 interacts with TXN (BioGRID) [PMID 25756610]; UBA1 (BioGRID) [PMID 25756610]; UBB (BioGRID) [PMID 25756610]; USP11 (BioGRID) [PMID 25756610]; USP2 (BioGRID) [PMID 22669941]; USP7 (BioGRID) [PMID 25756610]; USP9X (BioGRID) [PMID 25756610]; WDR77 (BioGRID) [PMID 25756610]; XIRP2 (IntAct) [PMID 23133559]; XPO1 (BioGRID) [PMID 25756610, 26673895]; XRCC5 (BioGRID) [PMID 25756610]; YBX1 (IntAct) [PMID 23133559]; YTHDC2 (IntAct) [PMID 23133559]; YWHAB (BioGRID) [PMID 25756610]; YWHAE (BioGRID) [PMID 25756610]; YWHAH (BioGRID) [PMID 25756610]; YWHAQ (BioGRID) [PMID 25756610]; YWHAZ (BioGRID) [PMID 25756610]; ZC3H18 (IntAct) [PMID 23133559]; ZNF185 (IntAct) [PMID 23133559].
CRY1 is in a complex with BMAL1 (CORUM) [PMID 28388406]; CLOCK (CORUM) [PMID 28388406]; CUL1 (CORUM) [PMID 17463251]; FBXL3 (CORUM) [PMID 17463251]; PER1 (IntAct) [PMID 14681455, 23887727]; PER2 (IntAct) [PMID 14681455, 23887727]; PER3 (IntAct) [PMID 14681455, 23887727]; SKP1 (CORUM) [PMID 17463251].